HAP2 (Saccharomyces cerevisiae): relations recorded in curated interaction databases

HAP2 interacts with ADA2 (IntAct) [PMID 21179020]; AVL9 (IntAct/BioGRID) [PMID 18719252]; CCR4 (BioGRID) [PMID 29158339]; CCT4 (IntAct) [PMID 19536198]; CHD1 (IntAct) [PMID 21179020]; EAF1 (IntAct) [PMID 21179020]; ELP6 (IntAct) [PMID 10688190]; INO80 (IntAct) [PMID 21179020]; MCM2 (IntAct) [PMID 21179020]; MCM3 (IntAct) [PMID 21179020]; MCM5 (IntAct) [PMID 21179020]; MCM6 (IntAct) [PMID 21179020]; NAB2 (BioGRID) [PMID 19840948]; NET1 (IntAct) [PMID 21179020]; NOP16 (IntAct/BioGRID) [PMID 11805837]; NSA2 (IntAct/BioGRID) [PMID 11805837]; PCF11 (IntAct) [PMID 14690591]; PEX13 (IntAct/BioGRID) [PMID 19841731]; RCN2 (IntAct) [PMID 16554755]; SGF29 (IntAct) [PMID 21179020]; SSA1 (IntAct/BioGRID) [PMID 11689685, 15102838, 16429126, 19536198]; STP1 (IntAct) [PMID 21179020]; STP2 (IntAct) [PMID 21179020]; TAF1 (IntAct) [PMID 21179020]; TAF10 (IntAct) [PMID 21179020].
HAP2 interacts with TAF12 (IntAct) [PMID 21179020]; TAF4 (IntAct) [PMID 21179020]; TAF5 (IntAct) [PMID 21179020]; TAF6 (IntAct) [PMID 21179020]; TAF8 (IntAct) [PMID 21179020]; TAF9 (IntAct) [PMID 21179020]; TIF1 (IntAct/BioGRID) [PMID 11805837]; TRA1 (IntAct) [PMID 21179020].
HAP2 is in a complex with SSA1 (IntAct) [PMID 11689685, 14681455]; SSA2 (IntAct) [PMID 11689685, 14681455].